Organism: Caenorhabditis elegans
Source: WormBase phenotype annotations

Genes whose perturbation gives this phenotype (1):
- mdt-15 (Mediator of RNA polymerase II transcription subunit 15): (allele) WBPaper00031850

Phenotype: fluoranthene hypersensitive
Animals respond to fluoranthene at a lower concentration or a shorter exposure compared to control animals.
Identifier: WBPhenotype:0002219
Parent terms: is a chemical hypersensitive
